Organism: Homo sapiens
Source: Alliance of Genome Resources disease annotations
Evidence codes: IAGP association of genotype and phenotype

Associated genes (1):
- LIG1 (DNA ligase 1): implicated, IAGP

Disease: immunodeficiency 96
A primary immunodeficiency disease that is characterized by onset of recurrent, usually viral, respiratory infections in infancy or early childhood and that has material basis in homozygous or compound heterozygous mutation in the LIG1 gene on chromosome 19q13.
Identifier: DOID:0061066
Synonyms: IMD96
Parent terms: is a autosomal recessive disease; is a primary immunodeficiency disease
